# (2E)-butenoyl-CoA hydratase activity

Organism: Sus scrofa
Source: Gene Ontology annotations
Aspect: molecular function
Evidence codes: IEA electronic annotation

Catalysis of the reaction: 3-hydroxybutanoyl-CoA = (2E)-butenoyl-CoA + H2O. (2E)-butenoyl-CoA is also known as crotonoyl-CoA.

Genes annotated directly (1):
- CDYL (chromodomain Y like): enables, IEA

Identifier: GO:0120092
Synonyms: crotonyl-CoA hydratase activity
Parent terms: is a 3-hydroxyacyl-CoA dehydratase activity
